Azimuth Cell Types 2021
Organism: Homo sapiens
Source: Enrichr
Each entry lists marker genes of a cell type.

## CD8+ Effector Memory T 1 CL0001050
Genes: GZMK, IL32, CD8B, DUSP2, CD8A, CCL5, NKG7, CST7

## FEZF2+ FFAR4+ Layer 6 Glutamatergic Neuron CL0000679
Genes: CCN2, FFAR4, OLFML2B, FER1L6-AS2, FEZF2, SLC15A5

## FEZF2+ FILIP1L+ Layer 5-6 Glutamatergic Neuron CL0000679
Genes: CALCRL, SEMA5A, SEMA3E, XIST, EGFEM1P, ALDOA, FEZF2, FILIP1L

## FEZF2+ PDYN+ Layer 6 Glutamatergic Neuron CL0000679
Genes: SYT6, ADGRF2P, CABP7, SEMA3D, ERG, FEZF2, PDYN, SLC15A5

## FEZF2+ PROKR2+ Layer 6 Glutamatergic Neuron CL0000679
Genes: CCN2, PROKR2, VCAN, ADD3-AS1, FEZF2, SLC15A5

## PVALB+ FRZB+ Layer 2 GABAergic Neuron CL0000617
Genes: CRHBP, FRZB, ARHGAP42, ANOS1, MYO5B, PVALB

## PVALB+ SST ASIC4+ Layer 1 GABAergic Neuron CL0000617
Genes: EFEMP1, ADAM33, NDNF, SSTASIC4, RXRG, PVALB

## SST+ P4HA3+ Layer 1 GABAergic Neuron CL0000617
Genes: CALCB, SST, P4HA3, ADAM33, NDNF, RXRG

## THEMIS+ LINC01116+ Layer 5 Glutamatergic Neuron CL0000679
Genes: SEMA3E, LINC01060, THEMIS, LINC01116, DPP4, HCRTR2

## VIP+ PHLDB3+ Layer 1-5 GABAergic Neuron CL0000617
Genes: CHRNA2, SLC22A3, TAC3, ASIC4, PHLDB3, VIP

## VIP+ PTGER3+ Layer 1-2 GABAergic Neuron CL0000617
Genes: EDNRA, NPR3, PROX1-AS1, PTGER3, NR2F2, VIP

## VIP+ SLC6A16+ Layer 2 GABAergic Neuron CL0000617
Genes: NR2F2-AS1, CALB2, NPR3, SLC6A16, NR2F2, VIP, CDH8

## VIP+ SOX11+ Layer 2-5 GABAergic Neuron CL0000617
Genes: PTGFR, CALB2, PENK, SOX11, VIP, PCDH18

## VIP+ UG0898H09+ Layer 3-6 GABAergic Neuron CL0000617
Genes: CHRNA2, PTGFR, NKAIN3, LINC01411, VIP, PCDH18

## VIP+ ZIM2-AS1+ Layer 3-6 GABAergic Neuron CL0000617
Genes: PTGFR, PENK, ROR2, VGLL3, VIP, ZIM2-AS1

